TG(14:1(9Z)/20:2n6/20:4(8Z,11Z,14Z,17Z))
Homo sapiens, Harmonizome dataset HMDB Metabolites of Enzymes

Link: http://www.hmdb.ca/metabolites/HMDB48133
Set type: metabolite
Association: protein-metabolite associations by manual literature curation
Measurement: association by literature curation

Genes (34):
P4HB, DGAT2, APOA4, LIPG, CETP, CD36, LPL, PLB1, APOA5, APOB, PNPLA3, LIPC, PNLIPRP1, MOGAT2, PNPLA4, MOGAT3, PNLIPRP2, MTTP, CPT1B, LIPE, LIPA, CES1, CPT2, MOGAT1, APOA1,
DGAT1, SLC27A1, APOC3, MGLL, CEL, PNLIP, APOE, LIPF, CPT1A
